Organism: Danio rerio
Source: ZFIN single-gene phenotypes, by affected structure or process
Aspect: zebrafish anatomy

Genes whose perturbation gives this phenotype (2):
- wnt11 (wingless-type MMTV integration site family, member 11): (hair cell whorled) wnt11<fh224/fh224> ZDB-PUB-190907-3; (positional polarity) wnt11<fh224/fh224> ZDB-PUB-190907-3
- gpc4 (glypican 4): (positional polarity) gpc4<fr6/fr6> ZDB-PUB-190907-3

Phenotype: dorsal lateral line neuromast
Neuromast that is part of the dorsal lateral line. (Also see Anatomical Atlas entry for lateral line by T. Whitfield.)
Identifier: ZFA:0005113
Synonyms: neuromast dorsal
Parent terms: is a neuromast; part of dorsal lateral line
